Organism: Drosophila melanogaster
Source: Gene Ontology annotations
Aspect: molecular function
Evidence codes: IDA direct assay

Genes annotated directly (1):
- NAAT1: enables, IDA PMID:18718864

GO term: D-amino acid transmembrane transporter activity
Enables the transfer of D-amino acids from one side of a membrane to the other. D-amino acids are the D-enantiomers of amino acids.
Identifier: GO:0042943
Parent terms: is a amino acid transmembrane transporter activity; is a carboxylic acid transmembrane transporter activity
